negative regulation of post-translational protein modification
Mus musculus, Gene Ontology annotations

Any process that stops, prevents or reduces the frequency, rate or extent of post-translational protein modification.

Identifier: GO:1901874
Synonyms: down regulation of post-translational amino acid modification; down regulation of post-translational modification; down regulation of post-translational protein modification; down regulation of posttranslational amino acid modification; down regulation of posttranslational modification; down regulation of posttranslational protein modification
Parent terms: is a negative regulation of protein modification process; is a regulation of post-translational protein modification
Regulates: negatively regulates post-translational protein modification
Child terms with annotated genes: negative regulation of protein modification by small protein conjugation or removal (90)
Aspect: biological process
Evidence codes: IEA electronic annotation; IMP mutant phenotype; ISO sequence orthology

Genes annotated directly (4):
- P3h1 (prolyl 3-hydroxylase 1): involved in, IEA; ISO
- Ube2b (ubiquitin-conjugating enzyme E2B): acts upstream of or within, IMP (has input histone) PMID:17488778
- Flcn (folliculin): involved in, IMP (has input Tfe3) PMID:21209915
- Crtap (cartilage associated protein): involved in, IEA; ISO

Further genes annotated to more specific terms (90):
- Abl1 (Abl proto-oncogene 1, non-receptor tyrosine kinase)
- Adgrb1 (adhesion G protein-coupled receptor B1)
- Akt1 (Akt serine/threonine kinase 1)
- Arrb1 (arrestin, beta 1)
- Arrb2 (arrestin, beta 2)
- Atg5 (autophagy related 5)
- Bag2 (BCL2-associated athanogene 2)
- Bag5 (BCL2-associated athanogene 5)
- Bex1 (brain expressed X-linked 1)
- Bex2 (brain expressed X-linked 2)
- Bex3 (brain expressed X-linked 3)
- Bex4 (brain expressed X-linked 4)
- Caml (calcium modulating ligand)
- Capn3 (calpain 3)
- Cav1 (caveolin 1, caveolae protein)
- Cdk1 (cyclin dependent kinase 1)
- Cdk5 (cyclin dependent kinase 5)
- Cdkn2a (cyclin dependent kinase inhibitor 2A)
- Cep63 (centrosomal protein 63)
- Cep78 (centrosomal protein 78)
- Chp1 (calcineurin-like EF hand protein 1)
- Cops9 (COP9 signalosome subunit 9)
- Cry1 (cryptochrome circadian regulator 1)
- Ctnnb1 (catenin beta 1)
- Dcun1d3 (defective in cullin neddylation 1 domain containing 3)
- Dnaja1 (DnaJ heat shock protein family (Hsp40) member A1)
- Dnajb2 (DnaJ heat shock protein family (Hsp40) member B2)
- Dtx3l (deltex 3-like, E3 ubiquitin ligase)
- Dysf (dysferlin)
- Fbxo5 (F-box protein 5)
- Fscb (fibrous sheath CABYR binding protein)
- Fyn (Fyn proto-oncogene, Src family tyrosine kinase)
- Gbp4 (guanylate binding protein 4)
- Gclc (glutamate-cysteine ligase, catalytic subunit)
- Gnl3l (guanine nucleotide binding protein nucleolar 3 like)
- Gps2 (G protein pathway suppressor 2)
- Gtpbp4 (GTP binding protein 4)
- Hdac8 (histone deacetylase 8)
- Hmg20a (high mobility group 20A)
- Hmg20b (high mobility group 20B)
- Hspa1a (heat shock protein family A (Hsp70) member 1A)
- Hspa1b (heat shock protein family A (Hsp70) member 1B)
- Isg15 (ISG15 ubiquitin-like modifier)
- Ivns1abp (influenza virus NS1A binding protein)
- Klhl40 (kelch-like 40)
- Mad2l1 (MAD2 mitotic arrest deficient-like 1)
- Mad2l2 (MAD2 mitotic arrest deficient-like 2)
- Marchf7 (membrane associated ring-CH-type finger 7)
- Minar1 (membrane integral NOTCH2 associated receptor 1)
- Mtor (mechanistic target of rapamycin kinase)
- N4bp1 (NEDD4 binding protein 1)
- Nxn (nucleoredoxin)
- Ogt (O-linked N-acetylglucosamine (GlcNAc) transferase (UDP-N-acetylglucosamine:polypeptide-N-acetylglucosaminyl transferase))
- Pabpn1l (poly(A)binding protein nuclear 1-like)
- Park7 (Parkinson disease (autosomal recessive, early onset) 7)
- Parp10 (poly (ADP-ribose) polymerase family, member 10)
- Peli3 (pellino 3)
- Per2 (period circadian clock 2)
- Pias3 (protein inhibitor of activated STAT 3)
- Pinx1 (PIN2/TERF1 interacting, telomerase inhibitor 1)
- Plaa (phospholipase A2, activating protein)
- Ppia (peptidylprolyl isomerase A)
- Prkce (protein kinase C, epsilon)
- Prkcg (protein kinase C, gamma)
- Prmt3 (protein arginine N-methyltransferase 3)
- Rasd2 (RASD family, member 2)
- Rela (Rela proto-oncogene, NFKB subunit)
- Rpl11 (ribosomal protein L11)
- Rpl5 (ribosomal protein L5)
- Rps3 (ribosomal protein S3)
- Senp2 (SUMO/sentrin specific peptidase 2)
- Sh3rf2 (SH3 domain containing ring finger 2)
- Sirt7 (sirtuin 7)
- Spopl (speckle-type BTB/POZ protein-like)
- Spry2 (sprouty RTK signaling antagonist 2)
- Sqstm1 (sequestosome 1)
- Stk33 (serine/threonine kinase 33)
- Svbp (small vasohibin binding protein)
- Tnfaip3 (tumor necrosis factor, alpha-induced protein 3)
- Trim21 (tripartite motif-containing 21)
- Trim44 (tripartite motif-containing 44)
- Tspo (translocator protein)
- Ttc36 (tetratricopeptide repeat domain 36)
- U2af2 (U2 small nuclear ribonucleoprotein auxiliary factor (U2AF) 2)
- Ubxn1 (UBX domain protein 1)
- Ufl1 (UFM1 specific ligase 1)
- Usp4 (ubiquitin specific peptidase 4)
- Usp44 (ubiquitin specific peptidase 44)
- Vps28 (vacuolar protein sorting 28)
- Wnk1 (WNK lysine deficient protein kinase 1)
